PMC10943832__F5
Homo sapiens, Harmonizome dataset PFOCR Pathway Figure Associations 2024

AhR signaling pathway (Pathway Figure Optical Character Recognition, )

Study: PMC10943832
Link: https://pfocr.wikipathways.org/figures/PMC10943832__F5.html
Set type: pathway
Association: protein-pathway associations extracted from figures in published literature
Measurement: association by literature curation

Genes (15):
- AHR (aryl hydrocarbon receptor)
- AHRR (aryl hydrocarbon receptor repressor)
- AR (androgen receptor)
- ARNT (aryl hydrocarbon receptor nuclear translocator)
- CTNNB1 (catenin beta 1)
- CUL4B (cullin 4B)
- DDB1 (damage specific DNA binding protein 1)
- IL10 (interleukin 10)
- JAK2 (Janus kinase 2)
- KLF6 (KLF transcription factor 6)
- NLRP3 (NLR family pyrin domain containing 3)
- RBX1 (ring-box 1)
- SRC (SRC proto-oncogene, non-receptor tyrosine kinase)
- TBL3 (transducin beta like 3)
- TF (transferrin)
